# Quinolinyl pyrazinyl urea derivative 2

Organism: Homo sapiens
Source: Probes & Drugs

Targets (39):
- MKNK2 (MAPK interacting serine/threonine kinase 2): biochemical pActivity 6.2
- FER (FER tyrosine kinase): biochemical pActivity 6.0
- CSNK1G2 (casein kinase 1 gamma 2): biochemical pActivity 5.5
- CSNK1A1 (casein kinase 1 alpha 1): biochemical pActivity 5.4
- KDR (kinase insert domain receptor): biochemical pActivity 5.2
- MARK2 (microtubule affinity regulating kinase 2): biochemical pActivity 5.2
- RPS6KA3 (ribosomal protein S6 kinase A3): biochemical pActivity 5.6
- CLK2 (CDC like kinase 2): biochemical pActivity 7.0
- CDK1 (cyclin dependent kinase 1): biochemical pActivity 7.2
- MAP4K4 (mitogen-activated protein kinase kinase kinase kinase 4): biochemical pActivity 5.2
- CSNK1D (casein kinase 1 delta): biochemical pActivity 5.8
- CSNK1G3 (casein kinase 1 gamma 3): biochemical pActivity 5.6
- PRKD3 (protein kinase D3): biochemical pActivity 6.1
- MAP4K2 (mitogen-activated protein kinase kinase kinase kinase 2): biochemical pActivity 5.7
- IRAK4 (interleukin 1 receptor associated kinase 4): biochemical pActivity 5.5
- PIM1 (Pim-1 proto-oncogene, serine/threonine kinase): biochemical pActivity 5.7
- RPS6KB1 (ribosomal protein S6 kinase B1): biochemical pActivity 5.8
- DYRK1A (dual specificity tyrosine phosphorylation regulated kinase 1A): biochemical pActivity 6.4
- AXL (AXL receptor tyrosine kinase): biochemical pActivity 6.1
- HIPK4 (homeodomain interacting protein kinase 4): biochemical pActivity 6.5
- CHEK1 (checkpoint kinase 1): biochemical pActivity 5.3
- CDK2 (cyclin dependent kinase 2): biochemical pActivity 7.2
- BRSK1 (BR serine/threonine kinase 1): biochemical pActivity 5.0
- CLK4 (CDC like kinase 4): biochemical pActivity 7.7
- CSNK2A1 (casein kinase 2 alpha 1): biochemical pActivity 6.8
- PBK (PDZ binding kinase): biochemical pActivity 6.4
- GSK3B (glycogen synthase kinase 3 beta): biochemical pActivity 8.4
- AURKA (aurora kinase A): biochemical pActivity 5.7
- CDK5 (cyclin dependent kinase 5): biochemical pActivity 6.6
- LIMK1 (LIM domain kinase 1): biochemical pActivity 5.8
- NEK4 (NIMA related kinase 4): biochemical pActivity 5.6
- HIPK2 (homeodomain interacting protein kinase 2): biochemical pActivity 5.9
- DYRK3 (dual specificity tyrosine phosphorylation regulated kinase 3): biochemical pActivity 7.1
- IRAK1 (interleukin 1 receptor associated kinase 1): biochemical pActivity 5.3
- SGK2 (serum/glucocorticoid regulated kinase 2): biochemical pActivity 5.4
- STK17A (serine/threonine kinase 17a): biochemical pActivity 6.1
- AURKB (aurora kinase B): biochemical pActivity 5.8
- STK3 (serine/threonine kinase 3): biochemical pActivity 5.8
- PIM3 (Pim-3 proto-oncogene, serine/threonine kinase): biochemical pActivity 6.1
